Gene set: MEDICATION USE (AGENTS ACTING ON THE RENIN-ANGIOTENSIN SYSTEM)
Species: Homo sapiens
Database: Enrichr library GWAS Catalog 2025
Set type: genes mapped to variants associated with a trait
Resource: https://www.ebi.ac.uk/gwas

Genes (122):
CTSO, CMIP, WNT3A, LPA, ZBTB46, NOS3, SH2B3, RXFP2, THADA, HFE, NFATC2, SOS2, CPSF6, CEP68, CAST, CABCOCO1, TBC1D19, AZIN1, RGS12, CDC25A, FTO, PLPP3, PRKAG2, PCDH18, PLCB1,
SLC9B2, CFDP1, FUT2, PLEKHG1, SIPA1, KDM2B, AGT, SOX6, HLX, SWAP70, TRIM49B, NPNT, CASZ1, PLCE1, AKR1B10, ARHGEF3, KLF14, PCNX1, PRDM6, SLC7A1, KDM6B, HOXC4, FGF9, ADRB1, ZNF831,
LDLR, KCNK3, VGLL4, FERMT3, MYBPC3, SIK2, GATA4, TSC22D2, RGL3, ARHGAP15, GUCY1A1, MYO9B, APOE, CHMP1A, ZNF318, BICC1, BCAS3, CNTF, MFHAS1, TFAP2B, ACE, LRRC10B, LFNG, SVEP1, ABHD17C,
MECOM, ALDOA, PDILT, CACNA1C, NPBWR2, FXN, NME9, PRDM16, CSK, ZCCHC7, ZFAND2A, UHRF1, ZPR1, PTPN11, WNT2B, INSR, ITPKA, MSRA, EBF2, ARHGAP42, JPH2, TRPS1, NRIP1, FGF5, PTP4A3,
C1GALT1, FES, CNNM2, RAC1, USP38, EBF1, ENPEP, BMAL1, GOSR2, PODXL, PHF13, HDAC7, CACNA1D, PKHD1, CLCN6, SLC39A8, CRK, CELSR2, MSL2, ARL15, CACNB2, NAA38
